GO term: preribosome, small subunit precursor
Species: Mus musculus
Database: Gene Ontology annotations
Description: A preribosomal complex consisting of 20S pre-rRNA, ribosomal proteins including late-associating small subunit proteins, and associated proteins; a precursor of the eukaryotic cytoplasmic small ribosomal subunit.
Identifier: GO:0030688
Parent terms: is a preribosome
Child terms with annotated genes: Noc4p-Nop14p complex (2)
Aspect: cellular component
Evidence codes: IBA biological aspect of ancestor; IEA electronic annotation; ISO sequence orthology

Genes annotated directly (3):
- Riok1 (RIO kinase 1): part of, IBA; IEA; ISO
- Riok2 (RIO kinase 2): part of, IBA; IEA; ISO
- Riok3 (RIO kinase 3): part of, IBA; IEA; ISO

Genes annotated directly: part of, IEA (4):
Rrp1b, Ftsj3, Rrp1, Slx9

Genes annotated directly: part of, IBA (4):
Nob1, Nop9, Bysl, Ltv1

Further genes annotated to more specific terms (2):
- Noc4l (NOC4 like)
- Nop14 (NOP14 nucleolar protein)
